# G2/M transition of mitotic cell cycle (GO:0000086)

Organism: Drosophila melanogaster
Source: FlyEnrichr library GO Biological Process 2018
Set type: genes annotated to a Gene Ontology biological process

Genes (13):
- CycB (Cyclin B)
- Cdk1 (Cyclin-dependent kinase 1)
- CG5921 (uncharacterized protein)
- Myt1 (Myt1)
- CG15056 (uncharacterized protein)
- spi (spitz)
- CG5003 (uncharacterized protein)
- stg (string)
- Cdk2 (Cyclin-dependent kinase 2)
- Skp2 (S-phase kinase-associated protein 2)
- Egfr (Epidermal growth factor receptor)
- CG14891 (uncharacterized protein)
- twe (twine)
